# oxidoreductase activity, acting on ch or ch2 groups

Organism: Homo sapiens
Source: Harmonizome dataset GO Molecular Function Annotations
Set type: molecular function
Association: gene-molecular function associations from curated gene annotations
Measurement: association by literature curation

Catalysis of an oxidation-reduction (redox) reaction in which a CH2 group acts as a hydrogen or electron donor and reduces a hydrogen or electron acceptor. (Gene Ontology, GO_0016725)

Genes (10):
- RRM1 (ribonucleotide reductase catalytic subunit M1)
- XDH (xanthine dehydrogenase)
- ACOX2 (acyl-CoA oxidase 2)
- RRM2B (ribonucleotide reductase regulatory TP53 inducible subunit M2B)
- RRM2 (ribonucleotide reductase regulatory subunit M2)
- CYP2C9 (cytochrome P450 family 2 subfamily C member 9)
- AOX1 (aldehyde oxidase 1)
- CYP1A2 (cytochrome P450 family 1 subfamily A member 2)
- CYP3A4 (cytochrome P450 family 3 subfamily A member 4)
- CYP2C8 (cytochrome P450 family 2 subfamily C member 8)

Link: http://amigo.geneontology.org/amigo/term/GO:0016725
